Compound: terazosin
Species: Homo sapiens
Database: DSigDB
Evidence: PubChem bioassay activity

Targets (2):
- HTT (huntingtin): Potency 4.4668 uM
- SLC5A7 (solute carrier family 5 member 7)
